# PMC4852538-DataSheet 1.docx-0-ADRBK1 GRK2

Organism: Homo sapiens
Source: Enrichr library Rummagene kinases
Set type: gene sets mined from supplementary tables of open-access papers
Resource: https://rummagene.com/

Genes (98):
- YWHAH (tyrosine 3-monooxygenase/tryptophan 5-monooxygenase activation protein eta)
- UBE2L3 (ubiquitin conjugating enzyme E2 L3)
- LRRK2 (leucine rich repeat kinase 2)
- PSMD13 (proteasome 26S subunit, non-ATPase 13)
- TTBK2 (tau tubulin kinase 2)
- NR4A2 (nuclear receptor subfamily 4 group A member 2)
- PLD2 (phospholipase D2)
- SNCB (synuclein beta)
- TOR2A (torsin family 2 member A)
- SFN (stratifin)
- CUL1 (cullin 1)
- PINK1 (PTEN induced kinase 1)
- CSK (C-terminal Src kinase)
- CSNK1G1 (casein kinase 1 gamma 1)
- CCNE1 (cyclin E1)
- PSMA7 (proteasome 20S subunit alpha 7)
- UBE2L6 (ubiquitin conjugating enzyme E2 L6)
- CSNK2A3 (casein kinase 2 alpha 3)
- MAPK15 (mitogen-activated protein kinase 15)
- PSMA3 (proteasome 20S subunit alpha 3)
- SEPTIN4 (septin 4)
- SNCA (synuclein alpha)
- YWHAG (tyrosine 3-monooxygenase/tryptophan 5-monooxygenase activation protein gamma)
- FGR (FGR proto-oncogene, Src family tyrosine kinase)
- LYN (LYN proto-oncogene, Src family tyrosine kinase)
- SLC6A3 (solute carrier family 6 member 3)
- PSMA6 (proteasome 20S subunit alpha 6)
- CSNK1D (casein kinase 1 delta)
- YES1 (YES proto-oncogene 1, Src family tyrosine kinase)
- HSPA1B (heat shock protein family A (Hsp70) member 1B)
- MAPK9 (mitogen-activated protein kinase 9)
- PSMB1 (proteasome 20S subunit beta 1)
- ELK1 (ETS transcription factor ELK1)
- PSMA2 (proteasome 20S subunit alpha 2)
- FRK (fyn related Src family tyrosine kinase)
- MAPK12 (mitogen-activated protein kinase 12)
- PSMA5 (proteasome 20S subunit alpha 5)
- BTRC (beta-transducin repeat containing E3 ubiquitin protein ligase)
- GRK3 (G protein-coupled receptor kinase 3)
- TH (tyrosine hydroxylase)
- PSMA1 (proteasome 20S subunit alpha 1)
- YWHAB (tyrosine 3-monooxygenase/tryptophan 5-monooxygenase activation protein beta)
- TPTEP2-CSNK1E (TPTEP2-CSNK1E readthrough)
- FBXW11 (F-box and WD repeat domain containing 11)
- STX7 (syntaxin 7)
- BLK (BLK proto-oncogene, Src family tyrosine kinase)
- CSNK1G2 (casein kinase 1 gamma 2)
- MAPK8 (mitogen-activated protein kinase 8)
- SEPTIN5 (septin 5)
- PSMA8 (proteasome 20S subunit alpha 8)
- TPH1 (tryptophan hydroxylase 1)
- SRC (SRC proto-oncogene, non-receptor tyrosine kinase)
- TTBK1 (tau tubulin kinase 1)
- SEPTIN1 (septin 1)
- HSPA5 (heat shock protein family A (Hsp70) member 5)
- MPP1 (MAGUK p55 scaffold protein 1)
- UBE2G2 (ubiquitin conjugating enzyme E2 G2)
- YWHAZ (tyrosine 3-monooxygenase/tryptophan 5-monooxygenase activation protein zeta)
- MAPK13 (mitogen-activated protein kinase 13)
- MAPK1 (mitogen-activated protein kinase 1)
- CSNK2A1 (casein kinase 2 alpha 1)
- CSNK1A1 (casein kinase 1 alpha 1)
- PSMB3 (proteasome 20S subunit beta 3)
- MAPK3 (mitogen-activated protein kinase 3)
- PAH (phenylalanine hydroxylase)
- HTRA2 (HtrA serine peptidase 2)
- PSMA4 (proteasome 20S subunit alpha 4)
- HSPA8 (heat shock protein family A (Hsp70) member 8)
- PRKN (parkin RBR E3 ubiquitin protein ligase)
- MAPK14 (mitogen-activated protein kinase 14)
- CSNK1E (casein kinase 1 epsilon)
- MAPK7 (mitogen-activated protein kinase 7)
- CCNE2 (cyclin E2)
- MAPK11 (mitogen-activated protein kinase 11)
- DBH (dopamine beta-hydroxylase)
- UBE2G1 (ubiquitin conjugating enzyme E2 G1)
- MAPK10 (mitogen-activated protein kinase 10)
- CSNK2B (casein kinase 2 beta)
- HSPA2 (heat shock protein family A (Hsp70) member 2)
- PSMB4 (proteasome 20S subunit beta 4)
- SNCAIP (synuclein alpha interacting protein)
- STX12 (syntaxin 12)
- PSMB10 (proteasome 20S subunit beta 10)
- ATP1A3 (ATPase Na+/K+ transporting subunit alpha 3)
- UBE2L5 (ubiquitin conjugating enzyme E2 L5)
- YWHAE (tyrosine 3-monooxygenase/tryptophan 5-monooxygenase activation protein epsilon)
- PARK7 (Parkinsonism associated deglycase)
- NDUFV2 (NADH:ubiquinone oxidoreductase core subunit V2)
- LCK (LCK proto-oncogene, Src family tyrosine kinase)
- HSPA9 (heat shock protein family A (Hsp70) member 9)
- YWHAQ (tyrosine 3-monooxygenase/tryptophan 5-monooxygenase activation protein theta)
- GPR37 (G protein-coupled receptor 37)
- STUB1 (STIP1 homology and U-box containing protein 1)
- FYN (FYN proto-oncogene, Src family tyrosine kinase)
- PSMB7 (proteasome 20S subunit beta 7)
- GPR37L1 (G protein-coupled receptor 37 like 1)
- HCK (HCK proto-oncogene, Src family tyrosine kinase)
- TPH2 (tryptophan hydroxylase 2)

Study: PMC4852538
